Regulatory T(Treg) cell_Pancreas_Mouse
Mus musculus (genes given as human orthologs), Harmonizome dataset CellMarker Gene-Cell Type Associations

Regulatory T(Treg) cell cell from Pancreas tissue from Mouse (CL_0000815) (CellMarker)

Set type: cell type
Association: gene-cell type associations by data aggregation
Measurement: association by data aggregation

Genes (8):
AREG, CD3E, FOXP3, GATA3, IL2RA, IL5, IL7R, RORA
